Gene list: 500 genes down-regulated by SARS-CoV-2 in human hiPSC-CMs cells at 24h from GSE150392
Species: Homo sapiens
Database: Enrichr library COVID-19 Related Gene Sets 2021
Study: GSE150392
Set type: gene sets from coronavirus studies: infection signatures, host interactors and screen hits
Resource: https://maayanlab.cloud/covid19/

Genes (488):
A4GALT, ACAD8, ACADS, ACAT1, ACE2, ACO2, ACOT1, ACOT2, ACOX2, ACSM5, ACTA1, ACTC1, ADHFE1, ADPRHL1, AGTR2, AIF1L, AKR1B1, ALAS2, ALDH5A1, ALDH6A1, ALDOC, AMT, ANKEF1, ANKRD18A, ANKRD63,
ANP32A, APCDD1, APOBEC2, AQP10, ARMCX1, ART3, ASB2, ASF1B, ASPG, ATP1A2, ATP5F1A, ATP6V0E2, ATP6V1G2, ATPAF1, AURKB, BABAM2, BCKDHB, BIRC5, BMP5, BMP7, BRCA1, BZW2, C1QL1, CALN1, CAMK2A,
CAMK2B, CAP2, CAPN3, CASQ1, CASQ2, CAT, CAV3, CAVIN4, CCDC121, CCDC34, CCDC87, CCNA2, CCNB1, CCNB2, CD36, CDC20, CDC45, CDC6, CDCA3, CDCA5, CDCA7L, CDCA8, CDH3, CDK1, CDKN3,
CENPE, CENPF, CENPM, CENPU, CEP55, CES4A, CHAF1B, CHCHD10, CIRBP, CKAP2, CKAP2L, CKMT2, CLCNKB, CLGN, CLIC5, CLU, CLYBL, CNOT11, COA5, COL11A2, COL21A1, COL9A1, COLQ, COQ7, CORIN,
CORO6, COX6A2, CPNE4, CPNE5, CPT2, CPVL, CRABP2, CRACR2B, CRIPTO, CRPPA, CRYM, CSPG5, CSRP3, DAPK2, DECR1, DEPDC1, DES, DGLUCY, DHFR, DHODH, DIRAS3, DLGAP5, DMAC1, DMPK, DOK7,
DRD1, DTL, DTNA, E2F1, EDNRA, EEF1A2, EFCAB7, EFNB3, EGLN3, EMC10, ENHO, ENO3, ENPP5, ENTREP1, EPHX2, EPN3, EXOG, FABP3, FAM107A, FAM111B, FAM133A, FAM13C, FAM185A, FAM222A, FAM47E,
FAM78A, FANCL, FARSB, FBXL22, FEN1, FERMT1, FGF10, FGF12, FGF13, FH, FILIP1, FITM1, FLOT1, FMO4, FOXM1, FOXRED1, FPGT, FPGT-TNNI3K, FRMD3, FRMD5, FRZB, FSD2, FXYD1, FXYD6, G0S2,
GABRA4, GALM, GATB, GATM, GINS2, GJA5, GJD2, GNG7, GOT1, GPD1, GPR183, GPR22, GPR27, GPX3, GRID1, GSG1, GTSE1, GUCY1A1, GYG1, HADH, HADHB, HAND1, HAND2, HAUS8, HCN4,
HEY2, HFM1, HHATL, HIF3A, HJURP, HMGB2, HMGB3, HMGCLL1, HNMT, HOPX, HRC, HRH2, HSPB3, HSPB7, ICA1, IFT38, IFT81, IFT88, IL20RA, INAFM2, INKA2, ISOC1, ITGA10, ITGA7, ITGB1BP2,
KCNH2, KCNIP2, KCNIP4, KIAA1143, KIF20A, KIF22, KIF2C, KIFC1, KLHDC9, KLHL23, KLHL3, KNSTRN, LDB3, LDHD, LEFTY2, LGALS3, LIG1, LIMS2, LMNB1, LMOD1, LMOD2, LPAR3, LRRC10, LRRCC1, LSMEM2,
MACROH2A2, MAN1C1, MANEA, MAOB, MAP3K20, MARCHF11, MASP1, MB, MCM5, MEIS2, MKS1, MLF1, MLIP, MMAB, MMP15, MOG, MPPED2, MSS51, MTERF2, MTURN, MTUS2, MYBL2, MYL2, MYL4, MYL7,
MYL9, MYLK, MYOCD, MYZAP, NAP1L2, NAP1L3, NCAPG, NCAPH, NDC80, NDUFS2, NEBL, NECTIN1, NEIL3, NEK2, NES, NHLRC3, NICN1, NIPSNAP3B, NME5, NPPA, NREP, NRXN1, NSMCE4A, NTF4, NUCKS1,
NUDT12, NUDT16, NUDT7, NUF2, NUSAP1, ODAM, OIP5, OXCT1, PALMD, PARP1, PBK, PBX1, PCCB, PCLAF, PDE1A, PDE4DIP, PDE6B, PDHA1, PDK1, PDK2, PEX3, PGAM2, PGAP3, PHACTR1, PHYH,
PKIA, PLAC1, PLBD1, PLCB2, PLCXD3, PLK1, PLK4, PLPP7, PMEL, POLE2, POPDC2, PPP1R12B, PPP1R14C, PPP1R1A, PPP1R1C, PPP1R3C, PPP2R3B, PRC1, PRIMA1, PRKACA, PRKAR2B, PRMT6, PTGES3L, PTGR2, PXYLP1,
QDPR, RAB9B, RAD51AP1, RALGPS1, RASL12, RASSF4, RBM38, RCAN2, RCSD1, REC114, REXO5, RFC3, RGN, RGS6, RHNO1, RHPN1, RMDN1, RMI2, RNF207, ROGDI, RPE65, RRM2, RXRG, SACK1D, SCCPDH,
SCHIP1, SCRN3, SELENOP, SENP8, SETMAR, SFRP2, SFRP5, SGCA, SGO1, SH3BGR, SH3GL3, SH3RF2, SHCBP1, SHD, SIRT3, SLC26A9, SLC27A6, SLC29A1, SLC2A8, SLC30A3, SLC35D3, SLC38A3, SLC40A1, SLC5A12, SLC6A2,
SLC8A1, SMARCD3, SMCO1, SMPX, SMTNL2, SMYD1, SNAP91, SORBS1, SORBS2, SORCS3, SPC24, SPC25, SPEF2, SPEG, SPOCK2, SPSB4, SPX, SRPK3, SRR, SSBP2, STAT4, STK33, STRIP2, SULT1E1, SUSD2,
SUSD4, SYNPO2L, TAF9B, TAFA2, TBX20, TBX5, TCAP, TECRL, TESC, TK1, TLCD4, TMEM106C, TMEM141, TMEM143, TMEM144, TMEM163, TMEM229A, TMEM71, TMEM97, TMOD1, TMSB15A, TMT1B, TNMD, TNNC1, TNNI1,
TNNI3, TNNI3K, TNNT2, TOP2A, TRDN, TRH, TRIM54, TRIM55, TRIP13, TROAP, TSEN2, TSNAXIP1, TSPAN32, TTC39A, TTK, TXLNB, TYMS, TYRP1, UBE2E1, UBE2T, UGT2B28, ULK4, UNG, UPK1B, VIPR1,
VSNL1, VSTM2L, WDR5B, XIRP2, YPEL1, ZBED8, ZC4H2, ZNF302, ZNF385B, ZNF418, ZNF561, ZNRF2, ZWINT
